Organism: Bos taurus
Source: Gene Ontology annotations
Aspect: biological process
Evidence codes: IEA electronic annotation

Genes annotated directly (3):
- HEXA (hexosaminidase subunit alpha): involved in, IEA
- IDS (iduronate 2-sulfatase): involved in, IEA
- IDUA (alpha-L-iduronidase): involved in, IEA

GO term: dermatan sulfate proteoglycan catabolic process
The chemical reactions and pathways resulting in the breakdown of dermatan sulfate proteoglycans, which consist of a core protein linked to a dermatan sulfate glycosaminoglycan. The dermatan sulfate chain is composed of the repeating disaccharide unit beta-(1,4)-D-hexuronic acid-beta-(1,3)-N-acetyl-D-galactosamine. The former can be a mixture of sulfated and nonsulfated D-glucuronic and L-iduronic acids and the latter can be O-sulfated.
Identifier: GO:0030209
Synonyms: chondroitin sulfate B catabolic process; chondroitin sulfate B catabolism; dermatan sulfate breakdown; dermatan sulfate catabolism; dermatan sulfate degradation; dermatan sulphate catabolic process
Parent terms: is a proteoglycan catabolic process; is a dermatan sulfate proteoglycan metabolic process
